RP1-186E20.1
Homo sapiens, miEAA, NPInter mature

microRNAs (2):
- hsa-miR-382-5p
- hsa-miR-668-3p
